Gene set: Patients M-M5 only-relaxed
Species: Homo sapiens
Database: Enrichr library Enrichr Users Contributed Lists 2020
Set type: gene lists contributed by users
Resource: https://maayanlab.cloud/Enrichr

Genes (122):
ACO1, PLBD1, SERPINB8, FOLR1, CRYZ, ALDH7A1, IGHV3-43, PRH2, LXN, IGHV3-30-5, COL14A1, PSG9, IGHV3-64, NAPA, SKP1, IGHV3-13, GPX3, RAB6D, S100A13, PRB3, INPP1, IGHV3OR16-10, IGHV6-1, KRT17, TMSB4X,
RBMX, IGHV3-64D, PRSS22, IGHV3-30-3, CEACAM1, TCP1, PSMB4, ARPC5, PRB2, CRYM, HRG, IGHV3-20, ISOC1, PRH1, CTBS, EGF, CEACAM6, NCF4, CD9, FKBP1C, CCT4, NDRG1, APOE, IGHV3-74, CDV3,
F11R, IGHV3-23, IGHV3-21, HINT1, CD177, CANX, PCBD1, KRAS, COL1A1, PSMD9, PSG1, RAB6C, PSMB5, PSG6, IGHV3-9, IGKV2-30, UCHL3, IL6ST, WBP2, PRB4, PTRHD1, KPNB1, IGHV3-30, RARRES1, GYG1,
PSMB8, IGHV3-33, RPS28, PSG7, PSMB6, ESD, CEACAM7, IGKV2D-24, KLK12, DDB1, TXNL1, UGDH, PSG3, HRNR, PSG8, PRB1, IGHD, FKBP1A, SAR1B, ISG15, AK3, IGKV2D-30, ANXA6, IGHV3-53, HK3,
RAB6A, PSG4, PAFAH1B3, EIF2S1, PGLYRP2, IGKV4-1, IGKV2-24, ATIC, PROS1, FMOD, BST1, CNN3, IGHV3-66, S100A14, CEACAM5, IGHV3OR16-8, KRT19, ALDH2, PROM1, FLG2, S100A4, KRT78
